Relations of Homo sapiens CSNK2B in MSigDB transcription factor motif sets, through Pathway Commons

CSNK2B has its expression controlled by ELK1; ETS1; GABPA; GABPB1; GABPB2; MAZ; NRF1; RUNX2.